# Irritable Mood

Organism: Homo sapiens
Source: DisGeNET, all sources
Class: Finding

Score 0.3 or more (2):
- PRND (prion like protein doppel)
- TRPV4 (transient receptor potential cation channel subfamily V member 4)

Score 0.1 to 0.3 (140):
ACOX1, ADAR, ALPL, AMT, FAS, AQP2, ARG1, ASAH1, ASL, ASS1, ATP5F1A, AVP, AVPR2, BMPR1A, C4A, CACNA1A, SLC25A20, CASR, CCR1, CPOX, CPS1, CYP27B1, DDC, DNMT1, CLN8,
FBP1, FOXG1, GCDH, GCH1, GCSH, GLDC, GNAS, GRIA4, GRN, MSH6, GYS2, HTT, HLA-B, HLA-DQB1, HLCS, HSPG2, IL10, IL12A, ITPA, KRAS, EPCAM, MAPT, MECP2, MEFV, MLH1,
MSH2, MT-ATP6, NDP, NDUFS1, NTRK1, OTC, PAH, PIK3CA, PMS1, PMS2, PPT1, PRF1, PRNP, PSEN1, PTS, QDPR, RPS20, SDHA, SDHB, SDHD, ST3GAL3, SLC1A2, SLC1A4, SLC2A1, SLC6A3,
SLC16A2, SLC25A1, SMARCB1, STAT4, ABCC8, TCN2, TGFBR2, TH, TK2, TLR4, TP53, TYROBP, VCP, VDR, KLRC4, STX16, SUCLA2, ST3GAL5, SQSTM1, AIFM1, SLC25A13, RNASEH2A, CPLX1, CLP1, TREX1,
FAN1, COG4, SAMHD1, CHMP2B, PHGDH, HIBCH, MLH3, NDUFAF4, NSDHL, SEPSECS, GLRX5, ERAP1, TREM2, TMEM106B, VPS53, SLC39A4, NAXD, JPH3, TBC1D24, SLC25A19, IFIH1, SEMA4A, TMEM237, RNASEH2B, EHMT1,
UBA5, PANK2, SLC19A3, RNASEH2C, PRRT2, NACC1, SLC46A1, CYP2R1, IL23R, IBA57, C9orf72, UBAC2, NHLRC2, SDHAF1, IL12A-AS1

UMLS: C0022107
